regulation of ectodermal cell fate specification (GO:0042665)
Danio rerio, FishEnrichr library GO Biological Process GeneRIF Predicted zscore

Set type: genes predicted for the term from their co-expression with genes already linked to it

Genes (90):
- fgfr2 (fibroblast growth factor receptor 2)
- stm (starmaker)
- brd2a (bromodomain containing 2a)
- frem2a (FRAS1 related extracellular matrix 2a)
- plod1a (procollagen-lysine, 2-oxoglutarate 5-dioxygenase 1a)
- itga8 (integrin subunit alpha 8)
- mmp11b (matrix metallopeptidase 11b)
- and2 (actinodin2)
- dlx3b (distal-less homeobox 3b)
- pax9 (paired box 9)
- cyp26a1 (cytochrome P450 family 26 subfamily A member 1)
- abcc6a (ATP binding cassette subfamily C member 6a)
- dkc1 (dyskerin pseudouridine synthase 1)
- and1 (actinodin1)
- sfrp1a (secreted frizzled-related protein 1a)
- gli2a (GLI family zinc finger 2a)
- sox11a (SRY-box transcription factor 11a)
- ccnd1 (cyclin D1)
- twist3 (twist3)
- col4a5 (collagen type IV alpha 5 chain)
- cxcr4a (C-X-C motif chemokine receptor 4a)
- elavl1a (ELAV like RNA binding protein 1a)
- col1a1a (collagen, type I, alpha 1a)
- crabp2a (cellular retinoic acid binding protein 2, a)
- fgfr1a (fibroblast growth factor receptor 1a)
- adgrg6 (adhesion G protein-coupled receptor G6)
- vwa2 (von Willebrand factor A domain containing 2)
- cfl1l (cofilin 1 (non-muscle), like)
- sox5 (SRY-box transcription factor 5)
- yap1 (Yes1 associated transcriptional regulator)
- col1a1b (collagen, type I, alpha 1b)
- gpc4 (glypican 4)
- id1 (inhibitor of DNA binding 1, HLH protein)
- klf6a (KLF transcription factor 6a)
- sp9 (sp9 transcription factor)
- prdm1a (PR domain containing 1a, with ZNF domain)
- septin9a (septin 9a)
- prdm5 (PR domain containing 5)
- snu13b (SNU13 homolog, small nuclear ribonucleoprotein b (U4/U6.U5))
- pdgfra (platelet-derived growth factor receptor, alpha polypeptide)
- snai1a (snail family zinc finger 1a)
- frem1a (Fras1 related extracellular matrix 1a)
- col12a1a (collagen, type XII, alpha 1a)
- mych (myelocytomatosis oncogene homolog)
- wls (Wnt ligand secretion mediator)
- fgfrl1b (fibroblast growth factor receptor like 1b)
- tfap2c (transcription factor AP-2 gamma (activating enhancer binding protein 2 gamma))
- vox (ventral homeobox)
- cdon (cell adhesion associated, oncogene regulated)
- nipblb (NIPBL cohesin loading factor b)
- wnt5b (wingless-type MMTV integration site family, member 5b)
- fzd2 (frizzled class receptor 2)
- sox19a (SRY-box transcription factor 19a)
- rac1a (Rac family small GTPase 1a)
- mmp14a (matrix metallopeptidase 14a (membrane-inserted))
- etv4 (ETS variant transcription factor 4)
- tp53 (tumor protein p53)
- creb3l2 (cAMP responsive element binding protein 3 like 2)
- fbln1 (fibulin 1)
- sparc (secreted protein, acidic, cysteine-rich (osteonectin))
- fgf10a (fibroblast growth factor 10a)
- col18a1a (collagen type XVIII alpha 1 chain a)
- hes1 (hes family bHLH transcription factor 1)
- aqp3a (aquaporin 3a)
- mmp14b (matrix metallopeptidase 14b (membrane-inserted))
- thbs4b (thrombospondin 4b)
- kremen1 (kringle containing transmembrane protein 1)
- mmp11a (matrix metallopeptidase 11a)
- amotl2a (angiomotin like 2a)
- fras1 (Fraser extracellular matrix complex subunit 1)
- fbl (fibrillarin rRNA 2'-O-methyltransferase)
- ajuba (ajuba LIM protein)
- hmcn2 (hemicentin 2)
- fgf2 (fibroblast growth factor 2)
- ptgs2a (prostaglandin-endoperoxide synthase 2a)
- col12a1b (collagen, type XII, alpha 1b)
- ddx39ab (DExD-box helicase 39Ab)
- lamb1a (laminin subunit beta 1a)
- net1 (neuroepithelial cell transforming 1)
- dvl2 (dishevelled segment polarity protein 2)
- vap (vascular associated protein)
- aplnra (apelin receptor a)
- slc43a1a (solute carrier family 43 member 1a)
- asb11 (ankyrin repeat and SOCS box containing 11)
- col4a6 (collagen, type IV, alpha 6)
- smo (smoothened, frizzled class receptor)
- disp1 (dispatched RND transporter family member 1)
- egfl6 (EGF like domain multiple 6)
- apela (apelin receptor early endogenous ligand)
- col2a1b (collagen, type II, alpha 1b)
